positive regulation of protein targeting to membrane
Drosophila melanogaster, Gene Ontology annotations

Any process that increases the frequency, rate or extent of the process of directing proteins towards a membrane, usually using signals contained within the protein.

Identifier: GO:0090314
Parent terms: is a positive regulation of cellular process; is a regulation of protein targeting to membrane; is a positive regulation of establishment of protein localization
Regulates: positively regulates protein targeting to membrane
Aspect: biological process
Evidence codes: IBA biological aspect of ancestor

Genes annotated directly (1):
- CG6454 (uncharacterized protein): involved in, IBA
